RAB8B
Homo sapiens, Enrichr library BioPlex 2017

Set type: proteins that physically interact with the named protein or belong to its complex
Resource: http://bioplex.hms.harvard.edu/

Genes (20):
NARS2 MICALL1 BLTP3B NOCT FLNC CHML RAB1B GDI1 MICALL2 MICAL3 RAB13 RAB8A MOCS1 FLNA SYTL4 CTU2 RABIF CHM RPH3A GDI2
